Organism: Sus scrofa
Source: Gene Ontology annotations
Aspect: cellular component
Evidence codes: IEA electronic annotation

Genes annotated directly (5):
- CNTNAP1 (contactin associated protein 1): located in, IEA
- JAM3 (junctional adhesion molecule 3): located in, IEA
- SIRT2 (sirtuin 2): located in, IEA
- SPTAN1 (spectrin alpha, non-erythrocytic 1): is active in, IEA
- SPTBN2 (spectrin beta, non-erythrocytic 2): is active in, IEA

GO term: paranodal junction
A highly specialized cell-cell junction found in vertebrates, which forms between a neuron and a glial cell, and has structural similarity to Drosophila septate junctions. It flanks the node of Ranvier in myelinated nerve and electrically isolates the myelinated from unmyelinated nerve segments and physically separates the voltage-gated sodium channels at the node from the cluster of potassium channels underneath the myelin sheath.
Identifier: GO:0033010
Synonyms: axoglial septate junction; paranodal axoglial junction; paranodal septate junction
Parent terms: is a cell-cell junction
